absent extraembryonic coelom
Mus musculus, Mouse Genome Informatics, Mammalian Phenotype annotations of single-gene genotypes

absence of the fluid-filled spaces formed within the mass of extraembryonic mesoderm that later fuse to become a large extraembryonic cavity

Identifier: MP:0011209
Synonyms: absent chorion cavity; absent chorionic cavity; absent exocoelom; absent exocoelomic cavity; absent extraembryonic celom
Parent terms: is a abnormal extraembryonic coelom morphology

Genes whose perturbation gives this phenotype (6):
- Arfrp1 (ARF related protein 1): Arfrp1<tm1Asch>/Arfrp1<tm1Asch> PMID:11839814
- Exosc1 (exosome component 1): Exosc1<em1(IMPC)J>/Exosc1<em1(IMPC)J> PMID:37940010
- Pelo (pelota mRNA surveillance and ribosome rescue factor): Pelo<tm1Imad>/Pelo<tm1Imad> PMID:12556505
- Rab10 (RAB10, member RAS oncogene family): Rab10<tm1Tax>/Rab10<tm1Tax> PMID:25860786
- Tln1 (talin 1): Tln1<tm1Crit>/Tln1<tm1Crit> PMID:11084655
- Trim59 (tripartite motif-containing 59): Trim59<tm1Ryag>/Trim59<tm1Ryag> PMID:29467473
